Organism: Homo sapiens
Source: Harmonizome dataset DisGeNET Gene-Disease Associations
Set type: disease
Association: gene-disease associations curated from genetic association studies
Measurement: genetic association by data aggregation from genome-wide association and other genetic association studies

Genes (11):
TNF, IL1B, NUP62, IL1RN, IFNG, IL4I1, IL6, IL10, ADAR, MT-ATP6, VAC14

Gene set: Stiatonigral Degeneration
Link: https://www.disgenet.org/browser/0/1/0/C0795996
